Dichelobacter nodosus VCS1703A: curated Gene Ontology annotations
Source: UniProt-GOA
Evidence codes: EXP inferred from experiment; ISS sequence or structural similarity

glycerol kinase activity (molecular function, GO:0004370)
- glpK (Glycerol kinase): enables, ISS

glycerol metabolic process (biological process, GO:0006071)
- glpK: involved in, ISS

pilus (cellular component, GO:0009289)
- fimA (Type IV major fimbrial protein FimA): located in, EXP PMID:18310333
